compound 2 [PMID: 22560567]
Homo sapiens, Probes & Drugs

Targets (8):
- CDC7 (cell division cycle 7): inhibitor; biochemical pActivity 8.85
- CLK1 (CDC like kinase 1): inhibitor; biochemical pActivity 6.68
- CSNK2A1 (casein kinase 2 alpha 1): biochemical pActivity 7.72
- CSNK2A2 (casein kinase 2 alpha 2): biochemical pActivity 7.72
- CSNK2A3 (casein kinase 2 alpha 3): biochemical pActivity 7.72
- CSNK2B (casein kinase 2 beta): biochemical pActivity 7.72
- GSK3B (glycogen synthase kinase 3 beta): inhibitor; biochemical pActivity 7.76; cellular pActivity 7.76
- PIM1 (Pim-1 proto-oncogene, serine/threonine kinase): inhibitor; biochemical pActivity 6.48
